# meiotic metaphase I homologous chromosome alignment

Organism: Danio rerio
Source: ZFIN single-gene phenotypes, by affected structure or process
Aspect: biological process

A cell cycle process whereby homlogous chromosomes are positioned in a specific order and orientation at the metaphase plate (spindle equator) by the spindle machinery and centromere/kinetochore arrangement during meiosis I chromosome segregation. This alignment ensures that each daughter cell will receive the correct number of chromosomes during cell division.

Genes whose perturbation gives this phenotype (1):
- mlh1 (mutL homolog 1, colon cancer, nonpolyposis type 2 (E. coli)): (disrupted) mlh1<hu1919/hu1919> (AB/TL) ZDB-PUB-070210-16

Identifier: GO:0043060
Synonyms: meiotic metaphase I chromosome alignment
Parent terms: is a meiotic metaphase chromosome alignment; part of homologous chromosome segregation
